# response to corticosteroid

Organism: Canis lupus familiaris
Source: Gene Ontology annotations
Aspect: biological process
Evidence codes: IEA electronic annotation

Any process that results in a change in state or activity of a cell or an organism (in terms of movement, secretion, enzyme production, gene expression, etc.) as a result of a corticosteroid hormone stimulus. A corticosteroid is a steroid hormone that is produced in the adrenal cortex. Corticosteroids are involved in a wide range of physiologic systems such as stress response, immune response and regulation of inflammation, carbohydrate metabolism, protein catabolism, blood electrolyte levels, and behavior. They include glucocorticoids and mineralocorticoids.

Genes annotated directly (1):
- SOX30 (SRY-box transcription factor 30): involved in, IEA

Further genes annotated to more specific terms (28):
- TNF (tumor necrosis factor)
- IL6 (interleukin 6)
- SSTR2 (somatostatin receptor 2)
- STK39 (serine/threonine kinase 39)
- CALCR (calcitonin receptor)
- IL10 (interleukin 10)
- CASP9 (caspase 9)
- GOT1 (glutamic-oxaloacetic transaminase 1)
- GHRHR (growth hormone releasing hormone receptor)
- SLIT3 (slit guidance ligand 3)
- NR3C1 (nuclear receptor subfamily 3 group C member 1)
- PCK2 (phosphoenolpyruvate carboxykinase 2, mitochondrial)
- IL1RN (interleukin 1 receptor antagonist)
- KLF9 (KLF transcription factor 9)
- ZFP36 (ZFP36 ring finger protein)
- SLC12A3 (solute carrier family 12 member 3)
- SSTR5 (somatostatin receptor 5)
- ANXA1 (annexin A1)
- AQP1 (aquaporin 1)
- TFAP4 (transcription factor AP-4)
- ZFP36L1 (ZFP36 ring finger protein like 1)
- PCK1 (phosphoenolpyruvate carboxykinase 1)
- ZFP36L2 (ZFP36 ring finger protein like 2)
- GSK3A (glycogen synthase kinase 3 alpha)
- GSK3B (glycogen synthase kinase 3 beta)
- CSN1S1 (casein alpha s1)
- FAM107A (family with sequence similarity 107 member A)
- WNK4 (WNK lysine deficient protein kinase 4)

Identifier: GO:0031960
Synonyms: response to corticosteroid stimulus
Parent terms: is a response to steroid hormone
Child terms with annotated genes: response to glucocorticoid (24); response to mineralocorticoid (4); cellular response to corticosteroid stimulus (16)
